# cataract 30

Organism: Homo sapiens
Source: GenCC gene-disease validity submissions

Genes (1):
- VIM (vimentin): strong (autosomal dominant, Labcorp Genetics (formerly Invitae)) PMID:19126778 PMID:26694549; strong (autosomal dominant, PanelApp Australia) PMID:19126778 PMID:26694549

Identifier: MONDO:0007286
